Organism: Homo sapiens
Source: miEAA, MNDR precursor

microRNAs (547):
hsa-mir-142, hsa-mir-328, hsa-mir-519a-1, hsa-mir-148b, hsa-mir-1827, hsa-mir-342, hsa-mir-208b, hsa-mir-1303, hsa-mir-151b, hsa-mir-1285-2, hsa-mir-516a-2, hsa-mir-520h, hsa-mir-219b, hsa-mir-625, hsa-mir-124-1, hsa-mir-194-1, hsa-mir-103a-1, hsa-mir-548a-3, hsa-mir-1250, hsa-mir-659, hsa-mir-941-1, hsa-mir-376a-1, hsa-mir-188, hsa-mir-455, hsa-mir-498,
hsa-mir-765, hsa-mir-1322, hsa-mir-106a, hsa-mir-324, hsa-mir-492, hsa-mir-190a, hsa-mir-499b, hsa-mir-135a-2, hsa-mir-1301, hsa-mir-744, hsa-mir-367, hsa-mir-136, hsa-mir-323a, hsa-mir-19b-1, hsa-mir-1233-1, hsa-mir-4449, hsa-mir-605, hsa-mir-378f, hsa-mir-509-2, hsa-mir-331, hsa-mir-194-2, hsa-mir-384, hsa-mir-374a, hsa-mir-15a, hsa-mir-10b,
hsa-mir-593, hsa-mir-513c, hsa-mir-670, hsa-mir-942, hsa-mir-181c, hsa-mir-449b, hsa-mir-378c, hsa-mir-378i, hsa-mir-9-1, hsa-mir-488, hsa-mir-129-2, hsa-mir-1293, hsa-mir-144, hsa-mir-378h, hsa-mir-3186, hsa-mir-214, hsa-mir-616, hsa-mir-16-1, hsa-mir-139, hsa-mir-125b-1, hsa-mir-595, hsa-mir-18a, hsa-mir-433, hsa-mir-504, hsa-mir-521-1,
hsa-mir-377, hsa-mir-15b, hsa-mir-369, hsa-mir-153-1, hsa-mir-410, hsa-mir-515-2, hsa-mir-590, hsa-mir-124-2, hsa-mir-1180, hsa-mir-542, hsa-mir-592, hsa-mir-1181, hsa-mir-512-1, hsa-mir-301b, hsa-mir-199a-2, hsa-mir-18b, hsa-mir-549a, hsa-mir-545, hsa-mir-518a-1, hsa-mir-378e, hsa-mir-1224, hsa-mir-34a, hsa-mir-569, hsa-mir-507, hsa-mir-1179,
hsa-mir-363, hsa-let-7d, hsa-mir-30e, hsa-mir-345, hsa-mir-612, hsa-mir-502, hsa-mir-9-3, hsa-mir-149, hsa-mir-891a, hsa-mir-122, hsa-mir-193a, hsa-mir-210, hsa-mir-877, hsa-mir-378a, hsa-mir-648, hsa-let-7i, hsa-mir-599, hsa-mir-138-1, hsa-mir-187, hsa-mir-627, hsa-mir-518e, hsa-mir-1302-7, hsa-mir-1307, hsa-mir-148a, hsa-mir-3179-2,
hsa-mir-103b-1, hsa-mir-1302-4, hsa-mir-195, hsa-mir-642b, hsa-mir-1231, hsa-mir-103b-2, hsa-mir-657, hsa-mir-1285-1, hsa-mir-221, hsa-mir-3179-3, hsa-mir-3065, hsa-mir-338, hsa-mir-1469, hsa-mir-30c-2, hsa-mir-124-3, hsa-mir-1302-8, hsa-mir-29a, hsa-mir-668, hsa-mir-138-2, hsa-mir-532, hsa-mir-216b, hsa-mir-382, hsa-mir-671, hsa-mir-675, hsa-mir-1297,
hsa-mir-548b, hsa-mir-432, hsa-mir-298, hsa-mir-335, hsa-mir-1249, hsa-mir-1908, hsa-mir-25, hsa-mir-135b, hsa-mir-376a-2, hsa-mir-451b, hsa-mir-3139, hsa-mir-944, hsa-mir-95, hsa-mir-637, hsa-mir-33b, hsa-mir-4787, hsa-mir-526b, hsa-mir-661, hsa-mir-409, hsa-mir-383, hsa-mir-22, hsa-mir-450a-1, hsa-mir-27b, hsa-mir-493, hsa-mir-129-1,
hsa-mir-127, hsa-mir-181a-1, hsa-mir-10a, hsa-mir-454, hsa-mir-652, hsa-mir-197, hsa-mir-147a, hsa-mir-26a-2, hsa-mir-548a-1, hsa-mir-1245a, hsa-mir-526a-1, hsa-mir-152, hsa-mir-598, hsa-mir-24-1, hsa-mir-411, hsa-mir-323b, hsa-mir-1-2, hsa-mir-320b-1, hsa-mir-101-1, hsa-mir-567, hsa-mir-491, hsa-mir-548d-1, hsa-mir-561, hsa-mir-487a, hsa-mir-190b,
hsa-mir-150, hsa-mir-518f, hsa-mir-509-3, hsa-mir-2114, hsa-mir-223, hsa-mir-26b, hsa-mir-483, hsa-mir-182, hsa-mir-3179-1, hsa-mir-2682, hsa-mir-1207, hsa-mir-3200, hsa-mir-132, hsa-mir-361, hsa-mir-769, hsa-mir-519d, hsa-mir-552, hsa-mir-570, hsa-mir-200c, hsa-mir-596, hsa-mir-873, hsa-mir-582, hsa-mir-208a, hsa-mir-105-1, hsa-mir-1909,
hsa-mir-527, hsa-mir-513b, hsa-mir-1915, hsa-mir-550b-2, hsa-mir-654, hsa-mir-1202, hsa-mir-602, hsa-mir-2861, hsa-mir-617, hsa-mir-489, hsa-mir-30c-1, hsa-mir-155, hsa-mir-1298, hsa-mir-378g, hsa-mir-660, hsa-mir-1296, hsa-mir-30a, hsa-mir-508, hsa-mir-378d-1, hsa-mir-193b, hsa-mir-1275, hsa-mir-133a-1, hsa-mir-424, hsa-mir-24-2, hsa-let-7a-1,
hsa-mir-503, hsa-mir-1287, hsa-mir-487b, hsa-mir-320d-1, hsa-mir-96, hsa-mir-105-2, hsa-mir-339, hsa-mir-505, hsa-mir-216a, hsa-mir-33a, hsa-mir-429, hsa-mir-519a-2, hsa-mir-658, hsa-mir-523, hsa-mir-29c, hsa-mir-557, hsa-mir-1256, hsa-mir-640, hsa-mir-451a, hsa-mir-7-1, hsa-mir-16-2, hsa-mir-1245b, hsa-mir-337, hsa-mir-500b, hsa-mir-450b,
hsa-mir-199b, hsa-mir-300, hsa-mir-520f, hsa-mir-340, hsa-mir-1302-2, hsa-mir-101-2, hsa-mir-551a, hsa-mir-431, hsa-mir-302a, hsa-mir-192, hsa-mir-1286, hsa-mir-1273c, hsa-mir-520e, hsa-mir-2355, hsa-mir-509-1, hsa-mir-615, hsa-mir-571, hsa-mir-3940, hsa-mir-146b, hsa-mir-320c-1, hsa-mir-513a-2, hsa-mir-372, hsa-mir-550a-1, hsa-mir-4306, hsa-mir-517a,
hsa-mir-7-2, hsa-mir-1234, hsa-mir-603, hsa-mir-583, hsa-mir-520c, hsa-mir-423, hsa-mir-6734, hsa-mir-185, hsa-let-7e, hsa-mir-326, hsa-mir-635, hsa-mir-371a, hsa-mir-601, hsa-mir-381, hsa-mir-650, hsa-mir-92a-2, hsa-mir-490, hsa-mir-205, hsa-mir-217, hsa-mir-624, hsa-mir-1299, hsa-mir-497, hsa-mir-766, hsa-mir-92a-1, hsa-mir-2110,
hsa-mir-1290, hsa-mir-572, hsa-mir-922, hsa-mir-449c, hsa-mir-1233-2, hsa-mir-425, hsa-mir-628, hsa-let-7c, hsa-mir-647, hsa-mir-718, hsa-mir-330, hsa-let-7a-2, hsa-mir-373, hsa-mir-525, hsa-mir-19b-2, hsa-mir-550a-3, hsa-mir-632, hsa-mir-376b, hsa-mir-888, hsa-mir-518b, hsa-mir-130b, hsa-mir-575, hsa-mir-181a-2, hsa-mir-204, hsa-mir-514a-2,
hsa-mir-500a, hsa-mir-770, hsa-mir-3148, hsa-mir-365b, hsa-let-7f-2, hsa-mir-938, hsa-mir-622, hsa-mir-29b-1, hsa-mir-450a-2, hsa-mir-191, hsa-mir-320b-2, hsa-mir-513a-1, hsa-mir-941-3, hsa-mir-3130-2, hsa-mir-512-2, hsa-mir-526a-2, hsa-mir-128-2, hsa-mir-633, hsa-mir-320c-2, hsa-mir-92b, hsa-mir-27a, hsa-mir-134, hsa-mir-522, hsa-mir-206, hsa-mir-31,
hsa-mir-215, hsa-mir-200a, hsa-mir-642a, hsa-mir-506, hsa-mir-106b, hsa-mir-519b, hsa-mir-1302-1, hsa-mir-218-2, hsa-mir-520b, hsa-mir-130a, hsa-mir-630, hsa-mir-137, hsa-mir-34c, hsa-mir-374b, hsa-mir-1260a, hsa-mir-519c, hsa-mir-202, hsa-mir-520d, hsa-mir-1271, hsa-mir-320e, hsa-mir-619, hsa-mir-4645, hsa-mir-224, hsa-let-7f-1, hsa-mir-302c,
hsa-mir-515-1, hsa-mir-550b-1, hsa-mir-320d-2, hsa-mir-153-2, hsa-mir-544b, hsa-mir-516a-1, hsa-mir-302d, hsa-mir-154, hsa-mir-641, hsa-mir-1183, hsa-let-7a-3, hsa-mir-941-4, hsa-mir-100, hsa-mir-378b, hsa-mir-574, hsa-mir-329-2, hsa-mir-1228, hsa-mir-211, hsa-mir-299, hsa-mir-196b, hsa-mir-1246, hsa-mir-3130-1, hsa-mir-499a, hsa-mir-520a, hsa-mir-141,
hsa-mir-516b-2, hsa-mir-17, hsa-mir-518c, hsa-mir-611, hsa-mir-514a-3, hsa-mir-99a, hsa-mir-767, hsa-mir-510, hsa-mir-4257, hsa-mir-301a, hsa-mir-548a-2, hsa-mir-146a, hsa-mir-1323, hsa-mir-655, hsa-mir-21, hsa-mir-200b, hsa-mir-3163, hsa-mir-629, hsa-mir-610, hsa-mir-501, hsa-mir-614, hsa-mir-196a-1, hsa-mir-128-1, hsa-mir-370, hsa-mir-325,
hsa-mir-28, hsa-mir-30b, hsa-mir-296, hsa-mir-1229, hsa-mir-517c, hsa-mir-20a, hsa-mir-222, hsa-mir-711, hsa-mir-34b, hsa-mir-23b, hsa-mir-20b, hsa-mir-3196, hsa-mir-887, hsa-mir-9-2, hsa-mir-1302-5, hsa-mir-125b-2, hsa-mir-140, hsa-mir-99b, hsa-mir-376c, hsa-mir-212, hsa-mir-7-3, hsa-mir-1258, hsa-mir-147b, hsa-mir-494, hsa-mir-218-1,
hsa-mir-362, hsa-mir-874, hsa-mir-135a-1, hsa-let-7b, hsa-let-7g, hsa-mir-511, hsa-mir-758, hsa-mir-378d-2, hsa-mir-514a-1, hsa-mir-516b-1, hsa-mir-329-1, hsa-mir-518a-2, hsa-mir-26a-1, hsa-mir-181d, hsa-mir-1266, hsa-mir-1227, hsa-mir-297, hsa-mir-151a, hsa-mir-1302-3, hsa-mir-98, hsa-mir-145, hsa-mir-519e, hsa-mir-638, hsa-mir-19a, hsa-mir-608,
hsa-mir-1302-6, hsa-mir-143, hsa-mir-1185-1, hsa-mir-636, hsa-mir-181b-2, hsa-mir-495, hsa-mir-196a-2, hsa-mir-485, hsa-mir-3151, hsa-mir-564, hsa-mir-708, hsa-mir-125a, hsa-mir-32, hsa-mir-520g, hsa-mir-885, hsa-mir-365a, hsa-mir-521-2, hsa-mir-183, hsa-mir-548d-2, hsa-mir-452, hsa-mir-539, hsa-mir-23a, hsa-mir-544a, hsa-mir-1236, hsa-mir-448,
hsa-mir-662, hsa-mir-550a-2, hsa-mir-591, hsa-mir-1247, hsa-mir-133a-2, hsa-mir-379, hsa-mir-548c, hsa-mir-181b-1, hsa-mir-1471, hsa-mir-93, hsa-mir-29b-2, hsa-mir-302b, hsa-mir-103a-2, hsa-mir-186, hsa-mir-199a-1, hsa-mir-524, hsa-mir-577, hsa-mir-126, hsa-mir-589, hsa-mir-584, hsa-mir-1-1, hsa-mir-30d

microRNA set: Huntington disease
